Gene set: oleic acid TTD 00009910
Species: Homo sapiens
Database: Enrichr library DSigDB
Set type: genes related to a drug: targets, kinase assay hits, perturbation signatures and literature links
Resource: http://tanlab.ucdenver.edu/DSigDB/DSigDBv1.0/

Genes (14):
- FABP4 (fatty acid binding protein 4)
- USP1 (ubiquitin specific peptidase 1)
- MCL1 (MCL1 apoptosis regulator, BCL2 family member)
- KDM4A (lysine demethylase 4A)
- PLK1 (polo like kinase 1)
- KCNQ1 (potassium voltage-gated channel subfamily Q member 1)
- HSD17B10 (hydroxysteroid 17-beta dehydrogenase 10)
- KCNH2 (potassium voltage-gated channel subfamily H member 2)
- FABP1 (fatty acid binding protein 1)
- GMNN (geminin DNA replication inhibitor)
- FASN (fatty acid synthase)
- MAPT (microtubule associated protein tau)
- DNMT1 (DNA methyltransferase 1)
- KAT2A (lysine acetyltransferase 2A)
